Organism: Homo sapiens
Source: Probes & Drugs

Targets (4):
- AVPR1A (arginine vasopressin receptor 1A): biochemical pActivity 8.46
- AVPR1B (arginine vasopressin receptor 1B): biochemical pActivity 6.18
- AVPR2 (arginine vasopressin receptor 2): biochemical pActivity 6.02
- OXTR (oxytocin receptor): biochemical pActivity 7.33

Compound: ATOSIBAN
